Phenotype: Infra-orbital crease
Species: Homo sapiens
Database: Human Phenotype Ontology gene annotations
Description: Skin crease extending from below the inner canthus laterally along the malar process of the maxilla and zygoma.
Identifier: HP:0100876
Synonyms: Crease in skin under the eye; Groove in skin under the eye; Infraorbital crease; Infraorbital creases; Underorbital skin creases
Parent terms: is a Abnormality of the periorbital region

Genes with this phenotype in their diseases (11):
- AARS1 (alanyl-tRNA synthetase 1): trichothiodystrophy 8, nonphotosensitive (OMIM:619691, 1/2)
- DHPS (deoxyhypusine synthase): neurodevelopmental disorder with seizures and speech and walking impairment (OMIM:618480, 2/5)
- FGFR2 (fibroblast growth factor receptor 2): Beare-Stevenson cutis gyrata syndrome (OMIM:123790, 1/1)
- GTF3C3 (general transcription factor IIIC subunit 3): neurodevelopmental disorder with dysmorphic facies, brain anomalies, and seizures (OMIM:621201, 1/1)
- IARS2 (isoleucyl-tRNA synthetase 2, mitochondrial): cataract-growth hormone deficiency-sensory neuropathy-sensorineural hearing loss-skeletal dysplasia syndrome (OMIM:616007, 1/1)
- KDM2B (lysine demethylase 2B): neurodevelopmental disorder with congenital cardiac defects and variable renal and ocular abnormalities (OMIM:621474, 1/1)
- LRP2 (LDL receptor related protein 2): Donnai-Barrow syndrome (OMIM:222448, very frequent)
- MDH1 (malate dehydrogenase 1): developmental and epileptic encephalopathy, 88 (OMIM:618959)
- NAA10 (N-alpha-acetyltransferase 10, NatA catalytic subunit): Ogden syndrome (OMIM:300855, 1/8)
- PUS7 (pseudouridine synthase 7): intellectual developmental disorder with abnormal behavior, microcephaly, and short stature (OMIM:618342, 2/3)
- SOX4 (SRY-box transcription factor 4): Coffin-Siris syndrome 10 (OMIM:618506, 3/4)
